Curated Gene Ontology annotations of one organism
Evidence codes: EXP inferred from experiment; IDA direct assay; IGI genetic interaction; IPI physical interaction; ISS sequence or structural similarity

IRE1-mediated unfolded protein response (biological process, GO:0036498)
- IRE1 (Serine/threonine-protein kinase/endoribonuclease IRE1): involved in, IGI with UniProtKB:P32361 PMID:15480788

xylulose catabolic process (biological process, GO:0005998)
- lxr3 (L-xylulose reductase): involved in, IDA PMID:23506391

L-xylulose reductase (NADPH) activity (molecular function, GO:0050038)
- lxr3: enables, IDA PMID:23506391

RNA endonuclease activity (molecular function, GO:0004521)
- IRE1: enables, IGI with UniProtKB:P32361 PMID:15480788

endo-1,4-beta-xylanase activity (molecular function, GO:0031176)
- xyn2 (Endo-1,4-beta-xylanase 2): enables, ISS
- TRIREDRAFT_74223 (Endo-1,4-beta-xylanase 1): enables, ISS
- xyn3 (Endo-1,4-beta-xylanase 3): enables, ISS

identical protein binding (molecular function, GO:0042802)
- env1 (PAS domain-containing protein): enables, IPI with UniProtKB:G0RUC2 PMID:25533487

protein serine kinase activity (molecular function, GO:0106310)
- IRE1: enables, ISS

protein serine/threonine kinase activity (molecular function, GO:0004674)
- IRE1: enables, IDA PMID:15480788

protein serine/threonine phosphatase activity (molecular function, GO:0004722)
- PTC2 (Protein phosphatase 2C homolog 2): enables, ISS

xyloglucan-specific exo-beta-1,4-glucanase activity (molecular function, GO:0033950)
- cel74a (Xyloglucanase): enables, EXP PMID:15541296

cytoplasm (cellular component, GO:0005737)
- PTC2: located in, ISS
- VEL2 (Velvet complex subunit 2): located in, ISS
- VEL1 (Developmental and secondary metabolism regulator VEL1): located in, ISS
- hfb3 (Class II hydrophobin 3): located in, EXP PMID:28013240

endoplasmic reticulum membrane (cellular component, GO:0005789)
- IRE1: located in, ISS

extracellular region (cellular component, GO:0005576)
- xyn2: located in, EXP PMID:8975597
- cel61b (AA9 family lytic polysaccharide monooxygenase cel61B): located in, EXP PMID:18723026
- AA14A (AA14 family lytic polysaccharide monooxygenase A): located in, ISS
- hfb3: located in, ISS
- TRIREDRAFT_74223: located in, EXP PMID:9726860
- xyn3: located in, ISS

nucleus (cellular component, GO:0005634)
- PTC2: located in, ISS
- VEL2: located in, ISS
- LAE1 (Secondary metabolism regulator LAE1): located in, ISS
- VEL1: located in, ISS

Organism: Trichoderma reesei QM6a
